Gene set: MOXD1
Species: Homo sapiens
Database: Enrichr library BioPlex 2017
Set type: proteins that physically interact with the named protein or belong to its complex
Resource: http://bioplex.hms.harvard.edu/

Genes (11):
- B3GNT2 (UDP-GlcNAc:betaGal beta-1,3-N-acetylglucosaminyltransferase 2)
- DEFA1 (defensin alpha 1)
- GPAA1 (glycosylphosphatidylinositol anchor attachment 1)
- GPC3 (glypican 3)
- INSL5 (insulin like 5)
- PON2 (paraoxonase 2)
- SCGB1D1 (secretoglobin family 1D member 1)
- SLAMF1 (signaling lymphocytic activation molecule family member 1)
- SPCS1 (signal peptidase complex subunit 1)
- SPPL2B (signal peptide peptidase like 2B)
- TAFA4 (TAFA chemokine like family member 4)
